Organism: Aspergillus nidulans FGSC A4
Source: Gene Ontology annotations
Aspect: molecular function
Evidence codes: IBA biological aspect of ancestor; IEA electronic annotation

Genes annotated directly (1):
- ANIA_10901 (glycine decarboxylase subunit P): enables, IBA; IEA

GO term: glycine dehydrogenase (decarboxylating) activity
Catalysis of the reaction: N(6)-[(R)-lipoyl]-L-lysyl-[glycine-cleavage complex H protein] + glycine + H+ = N(6)-[(R)-S(8)-aminomethyldihydrolipoyl]-L-lysyl-[glycine-cleavage complex H protein] + CO2.
Identifier: GO:0004375
Parent terms: is a oxidoreductase activity, acting on the CH-NH2 group of donors, disulfide as acceptor
